Organism: Homo sapiens
Source: Harmonizome dataset ENCODE Transcription Factor Binding Site Profiles
Set type: transcription factor binding site profile
Association: gene-transcription factor binding site profile associations by binding of transcription factor near transcription start site of gene in cell line
Measurement: transcription factor DNA-binding by ChIP-seq

Genes (2164):
APBB2, ANKRD45, ANKRD18B, GUCY1A2, DCLRE1C, C1RL, CCDC144BP, FRAT2, ABHD14A, ACP2, HYCC2, ELL2, CITED2, CFL1, ABLIM3, BNIP1, CCDC73, COL11A1, DLX3, CHRM1, BNIP3L, ESPN, CD160, BTF3, CCDC63,
FAM124A, GFI1B, DDX47, TEX55, BATF3, CASTOR1, COPS8, DDX55, BAZ1A, EMC9, BCL2, CAP1, CDC26, CDK5RAP3, CREM, GABBR2, GHRLOS, BCAP31, APAF1, C8G, BMF, TAFA2, GRIN2A, FABP5, CDIPT,
COX8A, ENG, ABCB10, BPI, DNAJC6, ENC1, CBX2, EFNA4, CTSA, RTL10, CASP7, ABCE1, GTF3C6, GOLM1, DPH1, CHST7, ARID1A, C1orf115, FBXO43, BBC3, COG2, CCDC144CP, GHR, NALF1, DNAAF2,
HARBI1, FAM111A, CLTA, ADAM12, CXXC1, B3GALT6, ANKRD10, ABCA15P, GH1, GNAT1, ANKRD30BL, CFAP52, B3GNT9, CD8A, COL23A1, CMTM2, CHRNE, HCRT, DHX34, GJD3, DCTN1, CFAP68, GEM, CCNA2, BICD1,
ALDH7A1, PCOTH, BCAM, EFNA1, MTNAP1, FBXO4, CCDC107, B4GALT4, ADAMTS9-AS2, VMA22, DUSP12, EXT2, C1R, FAF2, AXIN2, DNAJC22, HACL1, FGFR4, EBF2, DAAM1, C12orf56, HACE1, CASP10, GLI3, BRD8,
VPS35L, HYCC1, CORO2B, CCR5, BDNF, CAPN5, CCL8, INSYN2A, FMO4, FITM2, EXOSC6, CSRP2, ARHGAP20, GALNT14, CDC14B, BAG1, FAT4, BICRA, FNBP1, CARM1, GLIS3, C21orf58, ABCA2, CDV3, CACYBP,
DAB2, FSD1L, BIK, CES3, CYB5A, ARRB1, ARFIP1, DCAF16, GDF15, EEF2, CDC37, DCUN1D2, ARID5A, TEDC1, EIF4EBP1, EPOR, EPHB1, CSHL1, ANKRD17, ANGPTL2, CARNMT1, CIZ1, DESI1, DSEL, HDAC7,
GPAT4, ADD2, CERCAM, DCLRE1B, FBXO34, CTHRC1, CENPS-CORT, CDK3, GSTA4, C3orf49, CRKL, BARX2, ABCD1, STMP1, CCPG1, ABITRAM, CCBE1, HCG11, DRD1, GON7, CNEP1R1, C11orf24, ASAP2, BCL11B, CRK,
FBXO47, DLL1, DYNC2H1, ABHD8, AGAP3, CXXC5, AURKAIP1, ELF3, AXIN1, GDPGP1, GPR3, CAPRIN2, C1QL4, FRG1BP, BCR, FAM167A, ATP5MG, ALKBH8, ARID4B, CPLANE1, CHEK2, ADISSP, FAM32A, ATL3, GLRX,
ARHGAP42, CDK11B, BBS5, ESRP1, ADAMTSL2, ALOX12P2, ECE2, MIR646HG, FZD5, CNN3, CDC42SE2, ARL4A, CCDC97, FAM106C, FAM3C, DHRS7, MAIP1, GCFC2, BRWD3, DCTN6, HFE, DLL3, GAS2L1, ERCC6, CCDC38,
CEBPB, CNTNAP1, AHCYL1, ARPC5L, CHDH, ENKD1, B4GALNT1, CKB, CSNK1A1, GK5, CACNA1S, ANO9, FLJ25758, ADGRG3, ATF7IP, GOLGB1, CHRNA3, GGACT, PABIR1, CREG2, CHST11, DNM1, CTBP2, C9orf50, CDON,
FLJ33534, ADCYAP1, ALG1L1P, ADCK1, AKAP8L, CDH11, HEG1, GBE1, BIVM, H2AZ1, FAM193B, ATAD2, CLDN2, CA2, CYTH3, CDKN2A, BTG1, FBXO46, ATL1, EPHA5, EIF1, GPC6, CIRBP, CCDC83, FOSB,
C3orf18, C19orf12, FOXN2, FNDC1, ABHD6, CYP27B1, TLE5, AFG3L2, EGFR, GMPS, AKR7A2P1, FAM227B, BIRC3, CDC37L1, ANKRD53, ERMARD, DESI2, CALM2, GATA6, BRMS1L, MTRES1, DNAJB2, CHMP5, FMC1, FAM20A,
DGAT1, ACTR3C, CHD9, VCF1, LINC02870, CD38, CLSPN, CRYBA2, ELN, AIRIM, ERAL1, F2RL1, DLEC1, ANXA7, CXCL1, CPED1, CMPK1, CNTROB, CPLX2, CD164, FRS2, DHTKD1, ATP6V0CP3, ELK4, HEYL,
FFAR1, GLP2R, FXYD5, ANKRD13B, NHSL1-AS1, ABCA3, GUCD1, GTF3A, DNM2, ARL3, C6orf89, EPHX1, ABCC10, ARSA, C12orf57, COQ6, ACVR1C, CIROZ, CFAP20, ALOXE3, CABCOCO1, APLF, CIB2, CCDC88A, GFM1,
CDH9, FLVCR2, NCBP3, DHRS4-AS1, FGF18, CDKN2C, ASB6, DIPK2A, EIF5B, DUSP18, CAPSL, FCHO2, ACSL3, CIMIP5, CASKIN2, GASK1B, GRK4, C9orf163, BRAT1, FBXO6, FRG1, ACKR3, GRK5, FHOD3, FBXL8,
DCAF13, ATP5F1D, C1QC, DECR2, GDAP2, CTSL, NIBAN2, CDC20, TLCD3B, CDC42EP4, COL27A1, FNDC3A, FAM220A, CCDC144A, AGTRAP, CEMIP, CTIF, CLDN6, CST9, ASNSD1, GUSBP4, ACTR1A, FAM199X, CALB2, GRK2,
CCDC150, C9orf40, CHD3, BBS4, CEACAM1, HDLBP, ARHGEF1, BMPER, ETFDH, ACAP3, CD58, CENPO, ADSS1, AGMAT, ATP1B1, CIAO1, C18orf54, LINC02908, CTDSPL2, EPN3, RAB5IF, AP1G2, CSK, BAG3, FERMT1,
ARHGAP17, ABCC5, BASP1, HES3, CAMKK2, POFUT4, BLID, EML5, AP4E1, FUBP1, BIN1, FAM161B, GLIPR1L2, FAM156A, CHCHD5, AMDHD1, ALDH16A1, CHD2, ANKRD50, DUSP5, CCDC149, ARHGDIA, DAPK2, GMPR, ESRP2,
FIGLA, ARMH1, GCLC, ACSF2, DHX8, COXFA4L3, EI24, GAK, GCLM, CCNDBP1, ACAD11, BOLA3, GDPD1, FAM50B, DUSP16, GNPDA2, CLTB, ABTB2, CHUK, BIRC2, CDC34, AKAP5, BACC1, EPHB3, CCDC42,
HADHA, LINC02210, ANGPTL4, CCNL2, CCDC47, ALKBH1, EXTL3, GRPR, DMAC2, ALDH3B1, FBXO11, COMMD2, CPS1-IT1, CTPS1, F10, GALK1, CLCN2, BEST4, CCNT2, CEBPE, ELOVL4, FAM215A, COG3, BCL7C, CFLAR,
FKBP7, FAM225A, ANKRD39, DBP, GEMIN4, RBIS, GPR39, ABI1, CDH13, FMO5, COX15, ARHGAP12, ATP6V0A1, EGLN2, CENPN, EMP2, COMMD8, DIPK1A, DEF8, CRYZ, ATN1, HHIP, CASD1, EP300, RRM2,
FLRT3, ALKAL2, CASC2, EIF4ENIF1, ABT1, CDH3, ABCB8, ARMC5, ANGPTL5, HEPN1, EHD4, ELMO1, CD276, B2M, ADAMTSL5, GRIN3B, CAAP1, ALPK3, HAPLN3, FGF9, VPS50, ATG3, CYP1B1, ARAP1, GBA1LP,
ACRV1, C1S, CCDC110, DEAF1, AJAP1, FGFBP3, BEND3, ATMIN, CENPA, YJU2, AFTPH, GPBP1L1, EPO, ANKK1, DDIT4, BEND6, FLNA, COL9A2, BTBD18, DCAF17, ABCB6, CCDC87, ACIN1, CDC25B, ARID5B,
DDOST, CTR9, APBA2, GTF2H2C, AP1AR, EIF2S2, CHD1L, BRAF, COPE, H1-10-AS1, FRMPD4, ARHGAP24, HBQ1, BRPF3, ATP8B3, FADS1, HCN1, CADPS2, BLOC1S3, B3GNT7, EIF2S1, ACHE, DENND2C, ANKRD20A4P, FRMD5,
FGF8, DDX18, AHSG, APOA1, BCL2L11, AOX1, GYG1, GRM1, HGSNAT, CDH2, DNTTIP1, CASP2, FRMD4B, EPHA6, COG8, BCRP2, ACTC1, HGFAC, CHMP4A, TMEM121B, GLB1L3, ATP7A, AAAS, GALNT2, BLVRB,
DNAAF3, C2CD3, CHRNA1, EP400, SLF1, GPR35, DACT1, CCDC163, ANGEL1, CCDC127, COPZ2, CDKN2B, GPKOW, CEP57, ANKRD20A2P, GOT1, CHRNB1, BZW1, GNAS-AS1, C15orf40, CAMK2D, ANP32B, AASDHPPT, CHST13, RIPOR2,
CLCF1, DEFB123, APOE, ATG101, DCTPP1, BNIP2, FAM47E-STBD1, FRA10AC1, EDIL3, BCL2L1, TRMO, ATF1, COX7A2L, SACK1H, AKR1C2, UTP25, ARL15, CCT2, DYRK3, CRY2, FGD6, ELP6, DPEP3, FAM151B, MIR1915HG,
COLEC12, BBIP1, MIX23, GSS, GNB1L, ALMS1, ADAMTS19, HAUS6, GATA3, DET1, DNAH10, CPEB3, TSPOAP1, CEACAM6, EPOP, ADGRA3, AIPL1, HBEGF, ADAM32, GPR63, GSTP1, HEBP1, APP, CD24, ARHGAP40,
DDX20, INAVA, CELSR3, FAM217B, CHRNA5, ERMP1, C20orf203, ECSIT, ATF4, FAM163B, GRPEL1, FANK1, CRYBB2P1, DENR, HASPIN, BAG2, CPA1, CFAP206, CAMLG, BTD, CCR10, GABRA5, CIDEB, FAM66B, CSTF3,
CFAP46, COLCA1, BRWD1, ATP6V1F, ATOSB, POLR1G, EPHB2, AHSA1, CHCHD10, DNAJA4, CEACAM8, SOFU1, ADPRM, APOB, CRH, ARL5C, AZIN1, ANXA2R, DBIL5P, GATM, AGO2, CUTC, EIF4H, ARHGEF2, GPATCH4,
EPC2, CCS, H2AZ2, FNDC5, DGCR6, CC2D2B, EGFLAM, FDXACB1, PPP3CA-DT, FHOD1, CMPK2, BRCA1, CATIP, CCDC88C, CNDP2, C16orf95, CBFB, BAZ1B, FNDC3B, CGRRF1, CACNB3, ATP2B4, EOMES, ELOVL7, ADAM11,
DNAAF1, CMTM3, CATSPERD, GSTM1, EZH1, BUB1, AP3M2, FSCN2, GAA, ADAM15, GGA1, HHAT, OTULINL, CXCR1, B4GALT6, DUSP1, FZD8, ARL2-SNX15, ATXN7L3B, CD22, ACYP2, AIFM2, FNTB, TRIR, GTPBP10,
BYSL, GPR176, DLC1, ANKRD18A, ABHD4, FRMD6-AS1, CSRP1, ARPC4, FAM162A, CRIP1, ADAMTS12, CASP6, GNPTAB, FAHD2A, ADNP, EID2, CUX1, CHRND, AJM1, CEP85, CITED4, C1orf220, ARF1, ALG10B, BAK1,
CXCL12, ACBD7, EHBP1L1, DTWD1, FAM76A, COL14A1, EGR3, ETNPPL, ACTR1B, ANXA11, ABHD15, COX6A1, ERICH6, FAM167B, ESYT1, AGBL5, INKA1, CABLES2, CDC42EP1, ADAMTS7, FZD7, CDK8, CRY1, ANTKMT, DLK2,
GRIK4, DALRD3, GBA1, AQP10, DYSF, CEP162, SPMIP4, FOXJ3, ACBD4, CCDC18, ARPC5, APOBEC1, CLIP1, COL13A1, FBXO31, FBXO17, CARINH, CRBN, ARHGAP27, ALDH5A1, EIF2B5, CSRNP1, DEK, FGF19, HCG4,
AQP7, ZBED11, CHGB, ANKRD33, D2HGDH, CDC20B, FAM221A, COL21A1, ATG13, ATXN1, CSTF2, CSNK1G1, LRATD1, GPRASP1, GOLT1A, ARSK, DUSP13B, AADAT, DCXR, CA11, AK9, LRRC8C-DT, ATP8B2, LINC01621, DOK2,
CCDC85A, GRWD1, GLUD2, ARHGEF12, CCDC171, CPT1C, EIF4EBP3, GLTPD2, LINC02872, CDCA8, VSIR, CLASP2, DRC12, APOM, ALK, CNNM3, EXOG, FES, ABCB7, AMPD3, ALDH9A1, BOLL, EYA1, ARHGEF40, EHD3,
ERCC4, ANK3, CCDC6, DCAF5, DRC2, FLJ42627, C17orf100, CDC7, FAM241B, DEPTOR, ABCD4, C1orf56, ACSM1, DCTD, C2orf42, ARL6IP1, GATAD2A, EXD3, HROB, GNPDA1, FOXA1, ARK2N, CDK9, DPYSL5, FIGN,
EPHB6, CEP350, LRATD2, ZFTRAF1, DDX11, AGTPBP1, E2F3, FAS-AS1, ADAMTS15, CATSPERT, FAM78B, COL5A1, CEP57L1, FRY, CMAHP, EIF2S3, ABCA1, EIF1B, FIBP, H3P6, EMSY, EXOSC8, H3-3A, FRK, GDNF,
HEATR5B, ATM, CDH22, HAPLN1, POPDC1, GPR37L1, EPHA2, C14orf119, AP1S3, FNDC8, GATAD1, ELMO3, FLJ45513, GDF5, CACNA2D1, CXCL5, CDC40, H6PD, DAD1, DOP1A, FAM177B, CDK2AP1, CNTFR, ANKFY1, FAM171B,
ARRDC1-AS1, CFAP69, BHMT, CCNI2, CYP2A6, ADORA1, ERLIN2, GGT6, AFF1, COL16A1, GLRA2, EOGT, GLI1, LINC02716, ANKRD18DP, CHIA, FOXD2, GPHN, DMXL2, DUSP23, EPB41L4A-AS1, GRB2, FERMT3, DDR2, CRYBG1,
EFNB1, CHRNA7, GPATCH1, ATP5MJ, MIDEAS, ANKRD63, CSDE1, COX7B, ERBIN, FGF14-IT1, ABHD5, ARMCX6, DDX21, GPRC5B, FHIP2A, COL12A1, FAS, FAM66C, VCF2, CLEC11A, ARHGEF17, ELFN2, CGB7, CHCT1, MINDY2,
HECTD1, PIERCE1, C8orf82, ARSI, DUSP7, AP3M1, HDDC3, CHSY3, AMIGO3, GUSBP5, HES4, ZNF22-AS1, GDE1, FUCA1, CDYL2, BICDL1, GIPC3, DIAPH2, DUSP4, ELOVL1, AKAP1, DUSP10, EMILIN2, ATP6V1G1, CFAP58,
H19, DOCK3, HEATR5A, EVC2, CPZ, ACTA2, ENTPD6, CENPS, HCN3, EPRS1, CAB39, CTRL, GNRH1, CHST2, BMP1, CNOT6L, ARIH1, APOC1, CCDC59, ADGRB2, DPAGT1, ARHGAP19, CYP51A1, SPACDR, GPRC5A,
COL26A1, FAM149A, HERC5, CLDN23, RIGI, ARHGAP22, GAD1, ESS2, CILP, DNMBP, COL8A1, DRG2, CDK17, BOD1L1, ANKRD52, ELL3, DDX42, AQR, DEFB121, DLL4, GRM8, BCL6B, FBXL13, ATL2, AAMDC,
CCN2, GNA14, GAS1, ANKRD31, ANTXR1, CORO1C, FTSJ1, NAXD, XTBD1, AZGP1P1, GDF11, KCNJ5-AS1, EML3, ARG2, CAV1, A2ML1, ATP2A2, FKBP11, AGFG1, COL22A1, EPHX4, CCL27, CETN4P, SGF29, ATP5ME,
CBY3, GGNBP1, ANKRD46, GUCY1B1, ARMC12, CDC42EP2, FLRT2, ALCAM, CRACR2A, ANG, DAAM2, FAR1, DNPH1, ESAM, EFCAB10, FANCI, ASPHD1, ARHGAP21, APOO, TMEM266, CPSF1, BCAR3, MINDY1, C16orf86, GRAMD1C,
GPSM2, GOSR1, SAXO5, ASF1B, CFAP410, UQCC4, GADD45G, CFAP299, GPATCH11, AP1S1, CCL1, HAO2, GPR156, ADCY4, ADRM1, ADAMTS16, ANKMY1, ANKAR, GPR160, DACT3, CACNG7, CEBPA, ERP29, E4F1, CENPB,
AFP, EIF3G, EPDR1, ANKRD36B, CEP70, GPER1, BECN1, CRIM1, CXorf66, EPC1, ANGPT2, ACTR8, EFHD1, CREB1, DNMT3A, DRC8, ATXN3, ANKRD13D, ANKS6, FXYD3, GMIP, CEP95, CRLF3, CDCA4, ABHD17C,
ANKRD20A3P, DPH7, CLPB, CDRT15P3, FSTL4, CNOT8, NALF2, DRD3, ANKRD19P, CCNL1, ATP6V1A, ESPL1, CXCL2, FRAS1, DHRS4L1, HEBP2, LINC03040, F3, APRT, DPP3, ELF5, HHEX, CALCB, DUSP11, H1-10,
ALS2CL, POU2AF3, AHNAK, BTC, BHLHE41, EHMT1, DCC, BANK1, GLIPR1L1, CYREN, DDAH1, ETS2, TMEM267, C20orf96, FCHSD2, HBP1, FYTTD1, CENPM, AP2A2, FJX1, ELAVL3, EPB41L4A, FAM171A2, EEF2K, CLDN1,
EIF3F, ELMOD2, DHRS4, ACTL10, FLJ36777, CPNE2, HDAC9, ADAMTS2, FDX1, CPT1A, DPF2, FBXO7, DIRAS3, GALT, COQ10B, CTNNA3, EDN1, BACE2, CREB5, AMFR, ENOPH1, ENDOD1, GABPB2, CASP8, DTD1,
CCER1, CA14, CAPN1, ACSS2, DGKH, GULP1, ATP6V1G2, FOXS1, FEM1B, AQP3, ABR, FERMT2, DKK2, AAA1, GFM2, GPR88, EHD1, ANAPC2, CHRNB4, BANP, GUSBP1, CFAP418, CYP7B1, SACK1D, DAPK3,
CNOT4, CFAP126, DSN1, COL8A2, AVIL, DENND6B, BOD1, AGAP11, DDHD1, APMAP, C11orf86, LINC02875, ANKLE1, GAREM1, GABRB1, BCAS4, ESYT2, ATG16L2, CAMTA2, CD83, CASP9, HHIPL2, FBXO48, CBR4, ADGRE2,
EXOC5, DMC1, BICD2, CDH24, CPE, DPP8, BCL2L13, PRMT2IP, ARPC1A, GALNT4, CEACAM5, ACY1, COCH, SLIRP-OT1, GPR55, FOXA2, C12orf42, AMZ1, ARFGAP2, GPRASP2, COL1A2, GPX8, GORASP2, CGB2, FLNB,
CADM2, EFCAB11, CHAC2, DPYSL3, BPGM, ETFB, PGCKA1, EPHA4, GSTZ1, GALNT16, CLIC6, BHLHE40, ADPGK, BICDL3P, ACOT11, ANKRD6, CADM1, GPR62, CEP120, GLMN, ECI1, CKS1B, ERCC5, ALDH3A2, ACAT1,
ARID2, B3GALNT2, FLT3LG, EDAR, DNPEP, BCL11A, CDK13, BLOC1S4, ATG16L1, DTX4, CDH23, ADPRS, FAM107A, COA5, DDAH2, C1QL1, H3-3B, AKR1B15, FRS3, CYP26C1, EGR2, GEMIN6, RTL8A, ABCA17P, AVPR1A,
FSIP2, ADAMTS9, GLTP, BPTF, APPL2, FGFR1, C2CD4A, ADCK5, ALDH1B1, EVI5L, ADIRF, CHEK1, ARF4, BAZ2A, DNAI7, GUSBP2, DIDO1, COPZ1, ABHD3, FDPS, C1orf52, FAM76B, ATP9A, EPN1, LIAT1,
ADAMTS3, C3orf36, FLOT2, ARRB2, EIF3J, AARS2, BDP1, INTS15, ENO1, COX14, CNIH1, CCDC66, AGAP1, HAUS3, CDC42BPA, ATOSA, CENPF, CDC42BPG, BMPR1B, BBS12, ELMOD1, ARHGEF39, CCDC39, CEP126, EPPIN-WFDC6,
ACCS, CHPT1, DNLZ, CDAN1, INSYN2B, ARHGAP29, DENND4B, CD274, EFEMP2, EXOSC3, DPH2, DECR1, CD6, COMMD6, ARL8B, CCZ1, CYTL1, AP5S1, CDX1, DVL1, ATP6V0E1, SMIM29, DEPDC1B, APOBEC3B, ADAM17,
EXOSC1, GNAI1, ATP5F1E, EOLA2, FBXO42, CARD9, AMIGO2, AFAP1L2, REX1BD, FCN3, ARSJ, GJC3, DTL, ADSS2, GLCE, ABHD14A-ACY1, ACOT7, GTF2H2C_2, CFL1P1, DYNLL1, FLJ44511, DENND1C, HES1, CCT3, EEIG2,
HAS2, GCH1, ADRA1B, FUT8, APBA1, CXCL3, DEF6, ALG9, ASF1A, GSN, DAGLA, CYB5R1, GTSE1, COG1, FANCF, DDX49, HDGF, GPR137C, DCAF15, CCDC8, ACAD8, CTTNBP2, BIRC7, DYNC1LI2, CNTNAP5,
FUZ, EFR3B, DIO3, CCDC71L, CMSS1, CASKIN1, HDHD5, EAF1, ANKRD36, C1orf122, HIBCH, GALNT10, FBL, ETV1, HDAC5, ADAM30, FXN, CATSPER4, DCTN2, ARHGAP4, CORO2A, ENTREP2, BCS1L, HELQ, CISD3,
ERBB3, EARS2, AGO1, CLUHP3, ADRA1D, DLG4, EPAS1, FIS1, HAUS7, GAB1, AANAT, APOA5, ACADVL, AGPAT2, ECHDC1, CEP135, CSNK2A2, HCAR1, CDC42SE1, CFAP77, CPN2, ASGR1, ALG3, CCDC178, EXD1,
HDAC10, MISO1, CYP20A1, FBN2, CXCR4, CA13, DENND3, FIMP1, FGF2, ABHD14B, DHRS13, GID8, HEATR3, CCDC85B, EIF2D, DKKL1, CREB3L2, FBXL19-AS1, AQP6, CDKN3, FEM1A, BMPR1A, GDF9, EFCAB13, GALNT11,
ELFN1, GGTA1P, ACOT2, ARL2, CCNF, ANAPC10, CLEC14A, ATXN7L1, DDX46, ANGPT1, CD2AP, GH2, CUL5, AQP7P1, CRIP3, BRWD1-AS1, ENDOG, CTSO, DDX60, ALG8, DNER, GFI1, GATB, HCRTR1, AJUBA,
GDF10, GET4, FAM201A, ARRDC3, BDKRB1, BAIAP2L1, CEP43, CASP3, CELSR1, GPATCH2, FLJ42351, EMC6, FST, FAM43A, GCHFR, EME2, ATP6V0D1, FMNL2, AMACR, DAPK1, CT62, DAB1, GBX1, CSMD3, HACD1,
ATP5MC2, COPS7B, RIPOR3, GPR108, CGB1, BATF2, FMOD, ARPC4-TTLL3, ASCL2, DNAH12, CCDC142, FAM204A, GLRA1, CREB3L4, ANO6, GRN, CLCNKB, ASIC1, EIF1AD, DOCK5, FBXL7, CYB5R4, FOXK1, CLGN, CATSPERG,
GGH, API5, C4orf46, COL1A1, HCN2, CPNE8, ASB9P1, MUCL3, DDX5, GOLIM4, DNAH7, DPH6, GPR173, HERC6, GSDMB, AP5M1, ADAMTS17, NOP53, FXR1, DOCK8, CCDC80, ADORA2B, CMKLR1, FYB2, ARTN,
AKR1B1, TSLIG3C, DTWD2, EID2B, CYB561, CLCN3, GYS1, ALLC, H2AX, HAPLN2, CD55, CFAP90, ATP1B3, FOXO1, E2F2, DMAC2L, CELF5, ARHGAP19-SLIT1, CDR2L, DARS2, CTXN1, FAM184A, WHRN, GDF1, ENOX1,
ALDH1A2, AZI2, AGRN, CLSTN2, CIRBP-AS1, COPS5, BICRAL, ALAD, ARL6, FAT1, EPHA1, HGF, EPHA7, CEBPD, LINC02913, FRMD3, ADSL, BTN2A3P, ETV7, ADK, CACHD1, C2CD5, GDPD3, CREB3L1, GINM1,
CBX4, GALR2, DCLK3, ERMN, CRCP, GINS4, BACE1, ELOF1, CSPP1, DDX6, FTSJ3, ASAH1, ATOH7, FGFBP2, GOLPH3L, CDKN2B-AS1, CYB561D1, FXR2, ODR4, ESCO1, FAM133B, ACOX1, ETHE1, ESRRA, EPHB4,
CCDC180, CHCHD4, GDAP1L1, C1QL3, AKT1, ERI2, FAM225B, FTX, CDH4, EFCAB12, ANO3, CEP20, EGFEM1P, RETREG3, CBLL1, ADRA2A, ERP27, CYC1, CEACAM3, CREBZF, DDX10, HECW2, FUCA2, GTF2F1, ALKBH2,
GFER, CCDC184, FADS2, NIPSNAP2, HAS3, CYP46A1, GTF2F2, BPIFA2, CIMIP2C, FBXW5, EIF4E2, ACTL6A, CCR1, B3GLCT, CPNE3, BCL2L12, FMNL3, ADRB3, EPPIN, AHI1, FAM53B, CENATAC, EPB41L4B, ANKH, B3GAT2,
BBS10, FIBCD1, EIF2A, CLN3, ABHD18, CNTNAP4, F5, DOCK9, CDKL4, CBX6, DGAT2, ARHGAP26, DOCK6, COBLL1, ALG13, FAM111B, EGR1, CDADC1, ATAD2B, BDH2, APOL2, DNAAF9, C1orf35, CCN1, DOC2GP,
ARHGAP30, CD14, DIP2B, POFUT3, TAFA3, CERS1, CYSTM1, ANXA2P2, FAM241A, CMTM8, APBA3, CSF3, GGTLC2, GGT7, ENOSF1, EPCIP-AS1, HCG25, AFMID, CCP110, ELL, CBLN2, GMFB, COLEC11, ATG2A, CISH,
BOLA3-DT, DYNLL2, TASOR2, STUM, GCG, FAM229B, GUCY2EP, CCNG2, HAAO, COIL, GRIN2C, FREM2, GRIA4, COQ10A, DLX2, POPDC1-AS1, MACROH2A2, CCDC175, CTCF, ODAD3, ACBD5, GRIK2, FUNDC1, BTG3, CDC73,
GPR68, ARPC3, CAMTA1, FBXO16, AHCY, FABP6, ASB8, CDKN1C, CALHM5, GSDMD, GMPPA, ELOVL2, CELF3, C1RL-AS1, IFT38, FAM89B, ARMC10, NKAPD1, GADD45B, DDX23, CHST12, BTBD17, GTPBP8, ANXA5, FLJ21408,
GARIN1A, CDK11A, F2R, GSE1, FOXA3, CD300LG, BRF2, FARS2, CTTNBP2NL, COL5A2, TENT5A, CXorf58, CLEC12B, DPY19L1, ARHGEF16, CAGE1, GLIS2, CLYBL, DGKA, FKBP10, CFAP276, FBXO32, DKK1, ASAP1, CRB2,
ARAF, DIRC3, ECHDC2, TIMCC, CAB39L, CLOCK, ADAMTS10, CXADR, GAB2, FTCDNL1, GOPC, ASTL, ESR2, F11R, CCZ1B, FGF1, AGBL3, HECTD2, CELF1, FGF7, COX20, C6orf141, CPNE7, DHX35, DMTN,
ADAMTS5, C1QBP, E2F1, GPN3, EVC, COX6C, CBL, CFLAR-AS1, G3BP1, ACBD6, CALR, BANF1, CRYM, ALG5, ALG10, ACOT13, AP3B1, CDC14A, COPS4, FAM8A1, CNNM2, HAX1, CRELD1, FAM216A, FIG4,
DNAJC16, ATP6V0B, CAPG, ADAM28, CYBRD1, AIG1, ASAP3, TRAPPC14, CCDC7, CHP1, DEFB132, COL6A2, GOT2, AOC2, GTSE1-DT, CDKN2A-AS1, GPR142, ACTB, FIRRM, ADGRL2, CX3CL1, ANKRD2, DNAJC11, DCUN1D4, BTBD19,
INKA2, BRIX1, DOCK8-AS1, CIART, GDF6, ACER3, PHETA2, C1orf54, CLU, CYB5D1, DAZAP1, EFNB2, FXYD7, GAPVD1, C1orf50, CNPY1, ADAMTSL4, HDAC3, ARFRP1, ANKRD11, EIF2B4, COMTD1, DIRAS2, GATA4, GNG5,
YWHAH-AS1, COL20A1, FAM131C, ADRA2B, CRABP2, ADM5, CCDC124, DNASE1, FGFR2, EXO1, ODAD1, CPNE4, TSLIG3A, ENO1-AS1, CNNM4, HADHB, ATAD1, BCO2, CCDC148, AVPI1, MYG1, C1GALT1, ADAMTS1, ALPL, FLI1,
ZFTA, CLUL1, ATP6V1D, C5orf15, CDK14, CASTOR3P, GNAS, GGPS1, BRI3BP, ADM, ARF5, CENPH, CYP4V2, CDS2, GALNS, GAREM2, BGN, GHITM, AP4B1, CENPL, DZIP1L, BAMBI, DIAPH1, COX11, FAM194C,
CYRIB, ARL6IP6, EML6, EHD2, GLOD5, CIB1, ATP5MC3, B3GALT4, CORIN, CD80, IL40, ACER2, GALNT18, DYRK2

Gene set: CTCF_cardiac muscle cell_hg19_1
